GO term: negative regulation of blood vessel endothelial cell migration
Species: Canis lupus familiaris
Database: Gene Ontology annotations
Description: Any process that stops, prevents, or reduces the frequency, rate or extent of the migration of the endothelial cells of blood vessels.
Identifier: GO:0043537
Synonyms: down regulation of blood vessel endothelial cell migration; down-regulation of blood vessel endothelial cell migration; downregulation of blood vessel endothelial cell migration
Parent terms: is a negative regulation of endothelial cell migration; is a regulation of blood vessel endothelial cell migration
Regulates: negatively regulates blood vessel endothelial cell migration
Child terms with annotated genes: negative regulation of cell migration involved in sprouting angiogenesis (10)
Aspect: biological process
Evidence codes: IEA electronic annotation; ISS sequence or structural similarity

Genes annotated directly (1):
- TGFB1 (transforming growth factor beta 1): involved in, IEA; ISS

Genes annotated directly: involved in, IEA (9):
HMGB1, ANGPT4, VASH1, ATP2B4, THBS1, RGCC, APOE, TNF, ANGPT2

Further genes annotated to more specific terms (9):
- DLL4 (delta like canonical Notch ligand 4)
- ITGB1BP1 (integrin subunit beta 1 binding protein 1)
- MEOX2 (mesenchyme homeobox 2)
- MMRN1 (multimerin 1)
- MMRN2 (multimerin 2)
- NOTCH1 (notch receptor 1)
- PDCD10 (programmed cell death 10)
- SPRED1 (sprouty related EVH1 domain containing 1)
- TBXA2R (thromboxane A2 receptor)
